Disease: purine nucleoside phosphorylase deficiency
Species: Saccharomyces cerevisiae S288C
Database: Alliance of Genome Resources disease annotations
Description: A combined T cell and B cell immunodeficiency that is a rare autosomal recessive metabolic disorder that has material basis in mutation in the PNP gene and characterized mainly by decreased T-cell function.
Identifier: DOID:5813
Synonyms: deficiency of inosine phosphorylase; IMMUNODEFICIENCY DUE TO PURINE NUCLEOSIDE PHOSPHORYLASE DEFICIENCY; nucleoside phosphorylase deficiency; PNP deficiency; PNP-RELATED DISORDER
Parent terms: is a autosomal recessive disease; is a combined T cell and B cell immunodeficiency; is a purine-pyrimidine metabolic disorder
Evidence codes: IEA electronic annotation

Associated genes (1):
- PNP1 (purine-nucleoside phosphorylase): implicated via orthology, IEA based on PNP (Hsa), Pnp (Mmu)
